HMX3 human tf ARCHS4 coexpression
Homo sapiens, Enrichr library ARCHS4 TFs Coexp

Set type: genes whose expression correlates most with the named gene across public RNA-seq samples
Resource: http://amp.pharm.mssm.edu/archs4

Genes (299):
NEK6, IKZF2, H2AC21, HMX2, HLA-DQB1, C17orf100, H2AC8, H2AC15, RRP9, AC002310.17, PACC1, RPL5P7, NFKBIE, SLC27A4, HNRNPL, ST13P4, H2BC11, MRPL4, RP11-475I24.1, AARS1, CDC42P1, FAM171A1, EIF4BP3, ANGPTL6, WNT10A,
EEF1A1P5, LMNB1, SLX9P1, MAN1A2, LY75, GADD45A, ATXN2L, SRRT, CLEC17A, STX4, H3C14, AHCTF1, H1-2, TFEB, FUS, PRMT2IP, CD48, SOWAHC, KMT5A, PRMT1, PSMD7P1, INCENP, TSPAN33, BLK, HLA-DRB1,
TCF3, ZC3H12C, H1-5, IRX3, NUDT16L1, TBXT, PIK3R6, GPR55, H2AC16, SLC15A4, CTD-2244C20.1, H3C3, SEMA7A, AICDA, ZBTB32, ATF5, UQCRH, MYOG, PHF19, COMMD5, SMG5, RPL22L1, H2AC7, H4C14, MEX3C,
CD80, SAMD10, PTPN6, PPAN-P2RY11, PTK2B, TYK2, NTF3, GOT2P2, H2AC18, TCERG1, H3P4, H3C13, H2AC17, HLA-H, SLC12A8, RP1-34B20.21, R3HDML, H3C12, CH17-472G23.1, RP11-490H24.5, RP11-96J15.2, EIF1P3, TRAPPC14, CTD-2158P22.4, TXNP1,
PAX5, CH17-12M21.1, HNRNPU, DGCR2, RP11-887P2.3, RPL21P121, IRF5, H2BC17, MSC, NSUN2, FTH1P1, TNFSF9, H1-4, C3orf18, TIFAB, GPR15, POM121, AK2, KB-1562D12.2, SKIC2, H2AX, PTBP1, MKNK2, C20orf204, GPR75,
AC125238.2, HSPB3, TBC1D27P, RP1-130G2.1, FADD, SCIMP, ALG1L6P, MCOLN2, SPN, PITX1, RASSF4, HNRNPA1P66, H3C10, H2BC27P, MIEF1, TAS2R20, TRAF1, BAHD1, TRAF3, AC068533.7, KIFC1, RFTN1, GADD45G, TIFA, AC004938.5,
H3C8, AC087650.1, SLX9, MTA2, CHERP, THOP1, XXBAC-BPG246D15.9, GOLGA8N, TNFRSF8, GTF2H2B, TUBAP4, CCL22, RANBP3L, IRF4, ENTPD6, UBQLN2, MUSK, CTD-2015H6.2, SLFN12, CT55, H2AC11, RP11-334L9.1, SCN4A, NUP153, H2BC9,
MTCYBP7, H3C4, TLR7, CCDC61, SDAD1P2, TNFRSF13B, RUNX3, PSAT1P1, CD40, ABCB10P4, PPP1R12BP1, IL4I1, PGAM4, NFKB2, CHRNA1, P2RY10, HIC1, GPR161, DUSP2, PLEKHO1, H2AC13, MYBPH, RP11-330H6.5, H3C2, SYNGR2,
H2BC18, TRIM55, VARS1, TMC5, POU2AF1, PRAME, ZNF318, TBC1D20, S100A5, SNX7, H2BC12, SERTAD2, AMMECR1L, BRD2, CD70, RP11-561O4.1, UAP1L1, TUBB4AP1, CD79A, MEF2D, CH507-9B2.1, H2AC14, PLGRKT, EBI3, F8A2,
NRROS, ELMOD1, PPM1K, ZBTB45, RP11-386G11.11, RP11-54D18.2, FNBP1, PPRC1, H2BC4, MTNR1B, HCG4P5, FCER2, RPS26P21, RP11-613M10.8, ARHGDIA, ANXA6, AHRR, AC090602.2, MOB3A, RP11-60C6.5, MYL6B, ANKRD33B, FITM1, ASS1P11, ECPAS,
AC002310.10, C1QBP, MEF2B, SRPK3, GCSAM, WWC2, B3GNT2, HNRNPAB, WDR5, BET1L, ZRSR2, PUM1, H4C9, MYO1G, HNRNPUL1, LDLRAD2, TMEM185AP1, KHSRP, PPAN, NUP210, ADGRA1, GFI1, EXOG, TOP3A, EXO5,
SLC45A1, H1-3, SRSF2, AC003006.7, EFEMP2, SEC24C, H3C7, RP11-436H11.1, GPR132, TLR10, BTLA, ZNF668, ZNF865, CR2, RP11-294C11.2, ABCD1, RAVER1, H3C15, RP11-140L24.4, CD22, IL21R, H3C11, HLA-DOA, CYP2J2
